plasma membrane organization
Schizosaccharomyces pombe, Gene Ontology annotations

A process that is carried out at the cellular level which results in the assembly, arrangement of constituent parts, or disassembly of the plasma membrane.

Identifier: GO:0007009
Synonyms: plasma membrane organisation
Parent terms: is a membrane organization; part of endomembrane system organization
Child terms with annotated genes: plasma membrane phospholipid scrambling (4); plasma membrane tubulation (2); plasma membrane expansion (4)
Aspect: biological process
Evidence codes: IBA biological aspect of ancestor; IC inferred by curator; IEA electronic annotation; IGI genetic interaction; IMP mutant phenotype; ISO sequence orthology

Genes annotated directly (10):
- fhn1 (eisosome assembly protein Fhn1): involved in, IGI with SGD:S000006353 PMID:20581291
- sle1 (protein sle1): involved in, IC
- duc1 (protein duc1): involved in, IMP PMID:39239853
- scs22 (VAMP/synaptobrevin-associated protein family protein): involved in, IMP PMID:39239853; IEA
- efr3 (protein efr3): involved in, IMP PMID:28784611
- scs2 (VAP family protein): involved in, IMP PMID:39239853; IEA
- eis1 (eisosome assembly protein Eis1): involved in, IC
- pps1 (CDP-diacylglycerol-serine O-phosphatidyltransferase Pps1): involved in, IMP PMID:27852900
- hsp9 (lipid-binding protein Hsp9): involved in, IBA
- tlc4 (TLC domain-containing protein Tlc4): involved in, ISO

Further genes annotated to more specific terms (10):
- SPOM_SPAPB1A10.07C (sphingolipid biosynthesis protein)
- tcb1 (tricalbin, C2 domain protein (phospholipid binding) ER-plasma membrane tethering protein Tcb1)
- msy2 (MS ion channel protein 2)
- atg9 (autophagy-associated protein Atg9)
- msy1 (MS ion channel protein 1)
- pls1 (phospholipid scramblase)
- tcb2 (tricalbin, C2 domain protein (phospholipid binding) ER-plasma membrane tethering protein Tcb2)
- hob1 (BAR adaptor protein Hob1)
- ist2 (transporter Ist2)
- hob3 (BAR adaptor protein Hob3)
